Organism: Homo sapiens
Source: DSigDB
Evidence: kinase inhibitor profiling, RBC panel

Targets (13):
- CLK2 (CDC like kinase 2): 14.66% of control activity at 0.5uM
- FLT3 (fms related receptor tyrosine kinase 3): 8.21% of control activity at 0.5uM
- GSK3A (glycogen synthase kinase 3 alpha): 10.55% of control activity at 0.5uM
- GSK3B (glycogen synthase kinase 3 beta): 14.17% of control activity at 0.5uM
- JAK3 (Janus kinase 3): 7.97% of control activity at 0.5uM
- MAP3K11 (mitogen-activated protein kinase kinase kinase 11): 13.3% of control activity at 0.5uM
- PRKCB (protein kinase C beta): 9.78% of control activity at 0.5uM; 4.29% of control activity at 0.5uM
- PRKCE (protein kinase C epsilon): 12.76% of control activity at 0.5uM
- RPS6KA1 (ribosomal protein S6 kinase A1): 7.54% of control activity at 0.5uM
- RPS6KA2 (ribosomal protein S6 kinase A2): 3.17% of control activity at 0.5uM
- RPS6KA3 (ribosomal protein S6 kinase A3): 3.85% of control activity at 0.5uM
- RPS6KA6 (ribosomal protein S6 kinase A6): 2.0% of control activity at 0.5uM
- STK10 (serine/threonine kinase 10): 11.52% of control activity at 0.5uM

Compound: PKCb Inhibitor
